# Nemaline myopathy 1

Organism: Homo sapiens
Source: Enrichr library Rare Diseases GeneRIF Gene Lists
Set type: genes associated with a disease
Resource: https://www.ncbi.nlm.nih.gov/gene/about-generif

Genes (14):
ACTA1, ACTC1, ACTN1, CFL2, KLHL40, MYPN, NEB, TMOD1, TNNT1, TNNT2, TPM1, TPM2, TPM3, TPM4
